Organism: Mus musculus
Source: TransmiR v3, ChIP-seq

Level 1: binding at a predicted promoter (147):
mmu-mir-101c, mmu-mir-103-1, mmu-mir-1191a, mmu-mir-1191b, mmu-mir-12180, mmu-mir-12185, mmu-mir-12186, mmu-mir-12188, mmu-mir-12191, mmu-mir-12192, mmu-mir-12193, mmu-mir-12196, mmu-mir-12201, mmu-mir-12206, mmu-mir-1249, mmu-mir-129b, mmu-mir-130c, mmu-mir-132, mmu-mir-138-2, mmu-mir-146b, mmu-mir-1668, mmu-mir-1843a, mmu-mir-192, mmu-mir-1933, mmu-mir-1934,
mmu-mir-194-2, mmu-mir-1941, mmu-mir-1942, mmu-mir-1945, mmu-mir-1946b, mmu-mir-1954, mmu-mir-1956, mmu-mir-195a, mmu-mir-1963, mmu-mir-1970c, mmu-mir-204, mmu-mir-212, mmu-mir-23a, mmu-mir-23b, mmu-mir-24-1, mmu-mir-24-2, mmu-mir-26a-2, mmu-mir-27a, mmu-mir-27b, mmu-mir-2861, mmu-mir-29a, mmu-mir-29b-1, mmu-mir-3065, mmu-mir-3083b, mmu-mir-3088,
mmu-mir-3089, mmu-mir-3098, mmu-mir-3100, mmu-mir-3103, mmu-mir-326, mmu-mir-338, mmu-mir-342, mmu-mir-3473e, mmu-mir-34a, mmu-mir-350, mmu-mir-3572, mmu-mir-378a, mmu-mir-3960, mmu-mir-466j, mmu-mir-484, mmu-mir-497a, mmu-mir-497b, mmu-mir-5103, mmu-mir-5104b, mmu-mir-5112, mmu-mir-5113, mmu-mir-5119, mmu-mir-5135, mmu-mir-5136, mmu-mir-546,
mmu-mir-5615-1, mmu-mir-5617, mmu-mir-5623, mmu-mir-5627, mmu-mir-6236, mmu-mir-6345, mmu-mir-6367, mmu-mir-6374, mmu-mir-6376, mmu-mir-6397, mmu-mir-6398, mmu-mir-6412, mmu-mir-6418, mmu-mir-6546, mmu-mir-688, mmu-mir-6896, mmu-mir-6902, mmu-mir-6914, mmu-mir-6915, mmu-mir-6919, mmu-mir-6926, mmu-mir-6927, mmu-mir-6930, mmu-mir-6933, mmu-mir-695,
mmu-mir-6953, mmu-mir-6955, mmu-mir-6957, mmu-mir-6961, mmu-mir-6963, mmu-mir-6974, mmu-mir-6977, mmu-mir-698, mmu-mir-6982, mmu-mir-6983, mmu-mir-6989, mmu-mir-6995, mmu-mir-6996, mmu-mir-7001, mmu-mir-7011, mmu-mir-7012, mmu-mir-7014, mmu-mir-7019, mmu-mir-702, mmu-mir-7023, mmu-mir-7038, mmu-mir-7047, mmu-mir-7057, mmu-mir-7063, mmu-mir-7073,
mmu-mir-7077, mmu-mir-7078, mmu-mir-7084, mmu-mir-7085, mmu-mir-7088, mmu-mir-7220, mmu-mir-7227, mmu-mir-7240, mmu-mir-7651, mmu-mir-7658, mmu-mir-7659, mmu-mir-7671, mmu-mir-7673, mmu-mir-7677, mmu-mir-7687, mmu-mir-7b, mmu-mir-8091, mmu-mir-8096, mmu-mir-8102, mmu-mir-8111, mmu-mir-8113, mmu-mir-8116

Level 2: binding at a promoter supported by high-throughput data (232):
mmu-mir-142a, mmu-mir-1938, mmu-mir-7042, mmu-mir-7676-1, mmu-mir-7016, mmu-mir-7219, mmu-mir-7060, mmu-mir-6541, mmu-mir-7067, mmu-mir-3084-1, mmu-mir-324, mmu-mir-15b, mmu-mir-5134, mmu-mir-7682, mmu-mir-1958, mmu-mir-188, mmu-mir-22, mmu-mir-3087, mmu-mir-7069, mmu-mir-6967-2, mmu-mir-1982, mmu-mir-6403, mmu-mir-3082, mmu-mir-6968, mmu-mir-7015,
mmu-mir-6959, mmu-mir-6990, mmu-mir-7050, mmu-mir-7003, mmu-mir-7061, mmu-mir-6999, mmu-mir-709, mmu-mir-7064, mmu-mir-7074, mmu-mir-128-1, mmu-mir-7090, mmu-mir-706, mmu-mir-7062, mmu-mir-7048, mmu-mir-16-2, mmu-mir-210, mmu-mir-1306, mmu-mir-7665, mmu-mir-7033, mmu-mir-3535, mmu-mir-29b-2, mmu-mir-872, mmu-mir-7683, mmu-mir-6975, mmu-mir-6907,
mmu-mir-7058, mmu-mir-6899, mmu-mir-7024, mmu-mir-3569, mmu-mir-5122, mmu-mir-3076, mmu-mir-3077, mmu-mir-6897, mmu-mir-7065, mmu-mir-7054, mmu-mir-6954, mmu-mir-7071, mmu-mir-7647, mmu-mir-5618, mmu-mir-423, mmu-mir-15a, mmu-mir-532, mmu-mir-7661, mmu-mir-7036b, mmu-let-7f-2, mmu-mir-6371, mmu-mir-6399, mmu-mir-1947, mmu-mir-7037, mmu-mir-7026,
mmu-mir-7092, mmu-mir-5100, mmu-mir-3084-2, mmu-mir-7237, mmu-mir-5123, mmu-mir-6992, mmu-mir-6962, mmu-mir-3094, mmu-mir-7034, mmu-mir-6928, mmu-mir-7082, mmu-mir-7081, mmu-mir-6971, mmu-mir-1892, mmu-mir-6970, mmu-mir-7031, mmu-mir-3057, mmu-mir-33, mmu-mir-6911, mmu-mir-1b, mmu-mir-3091, mmu-mir-6908, mmu-mir-5125, mmu-mir-6985, mmu-mir-98,
mmu-mir-6952, mmu-mir-7116, mmu-mir-7068, mmu-mir-29c, mmu-mir-343, mmu-mir-6900, mmu-mir-8101, mmu-mir-6516, mmu-mir-30c-1, mmu-mir-707, mmu-mir-7664, mmu-mir-1894, mmu-mir-1981, mmu-mir-6951, mmu-mir-7091, mmu-mir-8093, mmu-mir-500, mmu-mir-6946, mmu-mir-8107, mmu-mir-7115, mmu-mir-7675, mmu-mir-7049, mmu-mir-8119, mmu-mir-219b, mmu-mir-301a,
mmu-mir-3618, mmu-mir-106b, mmu-mir-25, mmu-mir-6904, mmu-mir-8114, mmu-mir-8108, mmu-mir-7213, mmu-mir-7086, mmu-mir-21a, mmu-mir-5616, mmu-mir-7013, mmu-mir-6978, mmu-mir-8118, mmu-mir-3069, mmu-mir-425, mmu-mir-339, mmu-mir-3062, mmu-mir-30e, mmu-mir-30d, mmu-mir-6948, mmu-mir-5622, mmu-mir-6921, mmu-mir-103-2, mmu-mir-6976, mmu-mir-9769,
mmu-mir-6966, mmu-mir-7083, mmu-mir-7052, mmu-mir-697, mmu-mir-7235, mmu-mir-491, mmu-mir-678, mmu-mir-693, mmu-mir-1929, mmu-mir-7674, mmu-mir-7075, mmu-mir-6912, mmu-mir-6960, mmu-mir-207, mmu-mir-6994, mmu-mir-877, mmu-mir-6905, mmu-mir-7022, mmu-mir-8098, mmu-mir-7a-1, mmu-mir-6913, mmu-mir-7089, mmu-mir-301b, mmu-mir-6987, mmu-mir-107,
mmu-mir-6407, mmu-mir-6958, mmu-mir-6931, mmu-mir-7002, mmu-mir-6925, mmu-mir-3061, mmu-mir-6922, mmu-mir-3113, mmu-mir-7046, mmu-mir-501, mmu-mir-7079, mmu-mir-7676-2, mmu-mir-7053, mmu-mir-6997, mmu-mir-6988, mmu-mir-130b, mmu-mir-7669, mmu-mir-1950, mmu-mir-6936, mmu-mir-5121, mmu-mir-6965, mmu-mir-331, mmu-mir-16-1, mmu-mir-362, mmu-mir-7028,
mmu-mir-3473d, mmu-mir-6929, mmu-mir-1949, mmu-mir-7041, mmu-mir-6916, mmu-mir-761, mmu-mir-7036a, mmu-mir-3064, mmu-mir-7009, mmu-mir-8106, mmu-mir-26b, mmu-mir-5619, mmu-mir-8094, mmu-mir-7087, mmu-mir-5114, mmu-mir-1198, mmu-mir-223, mmu-mir-93, mmu-mir-191, mmu-mir-6993, mmu-mir-6956, mmu-mir-8112, mmu-mir-719, mmu-mir-7035, mmu-mir-664,
mmu-mir-7670, mmu-mir-6769b, mmu-mir-148b, mmu-mir-6898, mmu-mir-6967-1, mmu-mir-5133, mmu-mir-6979

Transcription factor: Rbpj (recombination signal binding protein for immunoglobulin kappa J region)
